# MAP3K15

Organism: Homo sapiens
Source: Harmonizome dataset Pathway Commons Protein-Protein Interactions
Set type: interacting protein
Association: protein-protein associations from low-throughput or high-throughput protein-protein interaction data
Measurement: association by data aggregation

mitogen-activated protein kinase kinase kinase 15. The protein encoded by this gene is a member of the mitogen-activated protein kinase (MAPK) family. These family members function in a protein kinase signal transduction cascade, where an activated MAPK kinase kinase (MAP3K) phosphorylates and activates a specific MAPK kinase (MAP2K), which then activates a specific MAPK. This MAP3K protein plays an essential role in apoptotic cell death triggered by cellular stresses. [provided by RefSeq, Jul 2010] (NCBI Entrez Gene Database, 389840)

Genes (23):
- AGL (amylo-alpha-1,6-glucosidase and 4-alpha-glucanotransferase)
- BAIAP2L1 (BAR/IMD domain containing adaptor protein 2 like 1)
- CDC37 (cell division cycle 37, HSP90 cochaperone)
- FANCI (FA complementation group I)
- GYG1 (glycogenin 1)
- GYS1 (glycogen synthase 1)
- HSP90AA1 (heat shock protein 90 alpha family class A member 1)
- HSP90AB1 (heat shock protein 90 alpha family class B member 1)
- MAP3K5 (mitogen-activated protein kinase kinase kinase 5)
- MAP3K6 (mitogen-activated protein kinase kinase kinase 6)
- MAST3 (microtubule associated serine/threonine kinase 3)
- NET1 (neuroepithelial cell transforming 1)
- PRH2 (proline rich protein HaeIII subfamily 2)
- PRKAA1 (protein kinase AMP-activated catalytic subunit alpha 1)
- PRKAA2 (protein kinase AMP-activated catalytic subunit alpha 2)
- PRKAB2 (protein kinase AMP-activated non-catalytic subunit beta 2)
- PRKAG1 (protein kinase AMP-activated non-catalytic subunit gamma 1)
- PRKAG2 (protein kinase AMP-activated non-catalytic subunit gamma 2)
- PRKDC (protein kinase, DNA-activated, catalytic subunit)
- RB1CC1 (RB1 inducible coiled-coil 1)
- SH3PXD2A (SH3 and PX domains 2A)
- STIM2 (stromal interaction molecule 2)
- UBC (ubiquitin C)

Link: http://www.ncbi.nlm.nih.gov/gene/389840
